pancreas development (GO:0031016)
Rattus norvegicus, miEAA, GO Annotations indirect mature

microRNAs (4):
- rno-miR-200a-3p
- rno-miR-31a-5p
- rno-miR-34a-5p
- rno-miR-9a-5p
